Dementia familial Danish
Homo sapiens, Enrichr library Rare Diseases GeneRIF Gene Lists

Set type: genes associated with a disease
Resource: https://www.ncbi.nlm.nih.gov/gene/about-generif

Genes (15):
ADAM10, APOE, APP, ATXN2, BCL6, BRI3, CHMP2B, DLGAP4, GKN1, ITM2B, MAPT, SORL1, SPPL2A, SPPL2B, TMEM106B
